mmu-miR-1196
Mus musculus, Enrichr library TargetScan microRNA 2017

Set type: predicted targets of a microRNA
Resource: http://www.targetscan.org/

Genes (1516):
4833439L19Rik, Aak1, Abca1, Abcc4, Abhd13, Abhd15, Abi2, Abl2, Abr, Abtb3, Acadm, Acer1, Acot4, Acsl6, Acyp1, Adam17, Adam19, Adamts10, Adamts19, Adamts2, Adamts9, Adarb2, Adgrg5, Adh7, Adora3,
Afap1l1, Aff4, Agtr2, Agxt2, Ahctf1, Ahcy, Aida, Aif1l, Aifm2, Akap11, Akap6, Akt3, Aldh1a2, Aldh1a3, Alg13, Alg6, Alx4, Amd1, Amotl1, Ankrd12, Ankrd13a, Ankrd26, Ankrd28, Ankrd34b, Ano3,
Ano5, Apaf1, Apc, Aph1b, Api5, Apold1, Apool, Appl1, Araf, Arfgef1, Arfip1, Arhgap12, Arhgap20, Arhgef9, Arid1b, Arid2, Arid3a, Arid5b, Arl1, Arl13b, Arl3, Arl6ip1, Arl6ip6, Armc1, Arpp21,
Arrdc3, Arsk, Artn, Arx, Asb1, Asb11, Asb13, Asb7, Ascc3, Asph, Asxl2, Atad2b, Atg13, Atg5, Atm, Atmin, Atosa, Atp10b, Atp11b, Atp2b1, Atp2b2, Atp6v0d2, Atp6v1c2, Atp7a, Atxn1l,
Atxn7, Axl, Azin1, B3galnt1, B3gnt5, B4galt6, Bace1, Bach2, Bag5, Bahd1, Bbx, Bcap29, Bcl11a, Bcl11b, Bcl2l11, Bdnf, Bend2, Bend4, Bet1, Bex4, Bhlhb9, Bhlhe22, Bhmt2, Bicral, Blmh,
Bloc1s5, Bloc1s6, Bmp3, Bmpr1a, Bmpr1b, Bnip3l, Boll, Brca2, Brcc3, Brip1, Brwd1, Brwd3, Btbd10, Btbd18, Btbd7, C11ORF95, C14ORF28, C15ORF48, C16ORF46, C16ORF87, C1ORF146, C1qbp, C20ORF27, C21ORF62, C2cd3,
C2ORF71, C2ORF73, C5ORF15, C5ORF51, C6ORF222, C8ORF34, C8ORF82, C9orf72, Ca10, Ca5b, Caap1, Cacna1c, Cacnb4, Cacul1, Cadm1, Cadm2, Cadm3, Cadps2, Cald1, Calr, Camk2g, Canx, CAPN14, Caprin1, Capza1,
Cavin2, Cbl, Cbx5, Ccdc141, Ccdc152, CCDC169-SOHLH2, Ccdc186, Ccdc43, Ccdc47, Ccdc50, Ccdc6, Ccdc68, Ccdc73, Ccdc88a, Ccdc89, Ccdc93, Ccng2, Ccny, Ccp110, Ccpg1, Ccser1, Ccser2, Cd109, Cd151, Cd164,
Cd2ap, Cd47, Cd59a, Cd96, Cdc42ep4, Cdc50a, Cdh19, Cdh6, Cdh8, Cdkl2, Cdkn1a, Cds1, Cds2, Celf2, Cenpf, Cenpp, Cep170, Cep41, Cep85l, CES3, Cggbp1, Chchd4, Chchd7, Chd7, Chd9,
Chic1, Chka, Chmp2b, Chmp3, Ciao1, Ciao2a, Cilk1, Cimap3, Cldn16, Cldn22, Clec12b, Cln5, Clstn2, Cngb3, Cnksr3, Cnot6, Cnot6l, Cnppd1, Cnr1, Cnrip1, Col14a1, Col5a2, Colgalt2, Copg1, Coro2a,
Cox20, Cpe, Cpeb2, Cpne3, Cramp1, Creb1, Crebrf, Cripto, Crispld2, Crppa, Csgalnact2, Csmd1, Cspg4, Cspp1, Csrnp3, Ctbs, Ctdspl2, Ctso, Cttnbp2nl, Ctxn2, Cux1, Cwc25, Cxadr, Cxcr4, CXORF56,
Cyb5d1, Cybrd1, Cyfip2, Cyp19a1, Cyp1b1, CYP2B6, Cyp4v3, Cystm1, Cyth1, Dcaf12l2, Dcaf7, Dcbld2, Dck, Dcp2, Dctn5, Dcun1d5, Ddah1, Ddx5, Dennd1b, Desi1, Desi2, Dgkb, Dgki, Dhx40, Diras2,
Disc1, Dlg2, Dmd, Dmrtb1, Dnah9, Dnaja2, Dnajb4, Dnajc16, Dnajc18, Dnal1, Dnpep, Dock4, Dok6, Dop1b, Dph6, Dpy19l2, Dpy19l4, Dpy30, Dpyd, Dpysl3, Dpysl4, Dsc2, Dsel, Dus4l, Dusp18,
Dusp3, Dusp4, Dusp5, Dync1li2, Dyrk2, Eaf1, Ebf1, Ecscr, Edem1, Edem3, Eea1, Eeig2, Efhd1, Efr3b, Egflam, Ehbp1, Ehd4, Eif1ax, Eif3a, Eif4e3, Elac1, Elf1, Elk4, Elmod2, Elof1,
Elovl6, Eml6, Enah, Enam, Endod1, Enpp1, Eny2, Ep300, Epb41, Epb41l4b, Epg5, Epha3, Epha5, Epha6, Eps8, Erbb4, Erc2, Ercc4, Ercc8, Ereg, Erlin2, Ermn, Ero1a, Esr1, Esrrg,
Etnk1, Etnk2, Etnppl, Etv1, Evi2b, Evi5, Exd2, Eya4, F2r, Faim2, Fam111a, Fam120a, Fam120c, Fam124a, Fam131b, FAM133A, Fam167a, Fam169a, Fam199x, Fam20b, Fam220a, Fam234b, Fam241b, Fam32a, Fam76b,
Fam8a1, Fanca, Far1, Faxc, Fbln5, Fbn1, Fbn2, Fbxl20, Fbxl5, Fbxo28, Fbxo30, Fbxo34, Fcho2, Fcrl5, Fech, Fem1c, Fgd4, Fgf11, Fgf13, Fgf9, Fgfbp3, Fgl2, Fhad1, Fhip2a, Fhl3,
Fiz1, Fmn1, Fn1, Fndc3b, Fndc4, Fnip1, Fosb, Foxc1, Foxd3, Foxn3, Foxo1, Frs2, Fry, Frzb, Fsd1l, Fstl5, Fubp1, Fubp3, Fut8, Fut9, Fyb1, Fyttd1, Fzd3, Fzd5, Gabarapl2,
Gabpa, GABPAP, Gabra4, Gabra5, Gabra6, Gabrg2, Gadl1, Galnt4, Gan, Gapt, Garnl3, Gask1b, Gata3, GBA3, Gbp2b, Gbp3, Gcc2, Gclc, Gcnt2, Gdf10, Gdf5, Get4, Ggcx, Gid8, Gigyf2,
Gins4, Gjb3, Gk, Gk5, Glcci1, Gle1, Glipr1, Glis3, Glyatl3, Glyctk, Gmeb2, Gna12, Gna13, Gnai1, Gnb4, Gnrh1, Gnrhr, Golga7b, Gopc, Got1, Gpalpp1, Gpat4, Gpc5, Gpd1l, Gpld1,
Gpm6a, Gpm6b, Gpr156, Gpr158, Gpr22, Gpr83, Gpr85, Gprin3, Gpx5, Grb10, Grem1, Grem2, Grid1, Grik3, Grin2a, Grm1, Grm5, Grpel2, Grxcr1, Gspt1, Gspt2, Gtf2e1, Gtf2i, Gtf3c2, Gucy1b1,
Gxylt1, Gzf1, H2aj, H3f3a, H6pd, Hao1, Hapln1, Haus2, Hccs, Hcn1, Hdac9, Hdx, Hecw1, Heg1, Hepacam, Herc3, Hhex, Hhla1, Hif1an, Hif3a, Hip1r, Hipk2, Hmgn2-ps1, Hnrnpll, Hnrnpr,
Hnrnpul2, Hook1, Hoxa9, Hoxb13, Hoxb2, Hoxb3, Hoxb6, Hoxc8, Hoxd4, Hpcal4, Hprt1, Hrnr, Hs3st4, Hs6st3, Hspa9, Htr2a, Hunk, Hycc2, Ibtk, Icmt, Id4, Ide, Ido1, Ids, Ifi44l,
Ifrd1, Igf1, Igf1r, Ikzf2, Il18bp, Il18r1, Il1rap, Il24, Il36rn, Il6ra, Impact, Impg1, Ino80d, Inpp5d, Insr, Ints6, Ipo7, Iqsec3, Irf2, Irf2bp2, Irs2, Isca1, Iscu, Ism1, Isy1,
Itch, Itga2, Itgb8, Itpr2, Jcad, Jmjd6, Jmy, Jun, Kansl1, Kat6b, Katnip, Kcna1, Kcna2, Kcna6, Kcnb1, Kcnc1, Kcnk2, Kctd10, Kctd16, Kdelr2, Kdm4d, Kdm5a, Kdm6a, Kdm7a, KIAA0040,
KIAA1211, KIAA1324, KIAA1755, Kif18a, Kif1b, Kif5b, Kif5c, Kit, Kitl, Klc1, Klc4, Klf10, Klf6, Klhdc10, Klhl15, Klhl24, Klhl28, Klhl4, Klhl7, Klk7, Kmt2a, Kndc1, Kpna4, Krit1, Krt27,
Krt74, Krtap24-1, Ky, Lactb2, Lamp2, Lancl1, Laptm4a, Larp4, Lcmt2, Lcor, Lcorl, Ldb2, Lekr1, Lep, Lgals8, Lgalsl, Lgi2, Lhx1, Limch1, Limk2, Lin28b, Lin54, LINC01465, Lix1l, Lmbr1,
Lmbrd1, Lmo2, Lmo4, Lmx1b, Lnpk, Lnx2, Lonp2, Lonrf2, Lox, Lpp, Lrba, Lrch2, Lrp11, Lrp12, Lrp8, Lrrc17, Lrrc19, Lrrc38, Lrrc51, Lrrc8b, Lrrc8e, Lrrfip1, Lrtm2, Lurap1l, Luzp1,
Lysmd3, Mab21l1, Macrod2, Mael, Maf, Mafb, Mageb2, MAGEC1, Magi3, Magt1, Mal2, Maml3, Man2c1, Manea, Manf, Map2, Map2k4, Map2k6, Map3k13, Map3k2, Mapk1, Mapk8ip1, Mapk9, Ebf3, Mapt,
Marchf7, Marchf8, Marcks, Mark3, Masp1, Masp2, Mat2b, Mb21d2, Mbd1, Mbl2, Mbnl1, Mbnl3, Mbtd1, Mcm10, Mcm4, Mcoln2, Mcph1, Mcts1, Mdfic, Mdm4, Mecp2, Megf9, Men1, Mex3a, Mfap3,
Mfap5, Mga, Mical2, Mical3, Micu3, Mid2, Midn, Miga1, Mlc1, Mlh3, Mllt10, Mllt3, Mmachc, Mme, Mmp19, Mob1b, Mob3b, Mgat2, Mon2, Mospd1, Mpc2, Mphosph6, Mras, Mrpl30, Mrpl35,
Mrpl42, Mrs2, Ms4a15, Mtch2, Mtdh, Mtf1, Mtfr2, Mtg1, Mtm1, Mtss1, Mturn, Mtus1, Mtx3, Mxd4, Myf6, Mylk3, Mynn, Myorg, Myot, Myrip, Mysm1, Mzt1, N4bp1, Naa15, Naa30,
Naaladl2, Nab1, Nab2, Naf1, Naif1, Nap1l3, Nap1l5, Napb, Napepld, Nat8l, Nav3, Ncam2, Ncapg, Ncbp3, Nckap5, Ncoa7, Ndfip1, Ndfip2, Ndnf, Ndrg3, Ndst3, Nebl, Nedd1, Neto1, Nfat5,
Nfatc2ip, Nfe2l1, Nfib, Nhlh2, Nhlrc2, Nhsl1, Niban1, Nipa1, Nipbl, Nkx2-9, Nlk, Nme1, Nmt1, Nodal, Notch2, Nox4, Npas3, Npr3, Npy1r, Nr1d2, Nr2c1, Nr2c2, Nr3c1, Nras, Nrbp2,
Nrcam, Nrep, Nrip1, Nrk, Nrp1, Nrsn1, Nsd2, Nsrp1, Nt5e, Ntng1, Ntrk2, Nudcd1, Nudt12, Nufip1, Nufip2, Nup153, Nup160, Nup98, Nus1, Nyap2, Nynrin, Ocln, Oga, Ogdhl, Ogt,
Olfm1, Onecut2, Opa1, Opcml, Ormdl3, Osbpl8, Otud1, Otulin, Oxgr1, Oxt, Oxtr, P4ha1, Pabpc1, Pabpc1l2a, Pacrg, Pacsin2, Pafah1b1, Pafah1b2, Pakap, Pals1, Panx1, Papolb, Papolg, Pard3b, Parm1,
Parp8, Pax6, Pax8, Pbrm1, Pbx1, Pcdh15, Pcdh19, Pcdh7, Pcdh8, Pcdhb3, Pcdhb4, Pcdhb6, Pcdhga7, Pcdhga8, Pcgf3, Pclo, Pcmtd1, Pcp4l1, Pcsk5, Pdap1, Pdcd2, Pdcl, Pde11a, Pde3a, Pde4d,
Pde5a, Pdgfb, Pdgfd, Pdik1l, Pdk3, Pdk4, Pdp1, Pdpk1, Pdpr, Pds5b, Pdyn, Pdzd7, Pdzd9, Pdzrn3, Pear1, Peli1, Peli2, Pex13, Pex3, Pex7, Pfas, Pfkfb2, Pfkfb3, Pgap1, Pgap2,
Pigf, Pglyrp4, Pgm2, Pgm2l1, Phactr2, Phc3, Phf13, Phf20l1, Phip, Phkb, Phkg2, Pi15, Pigp, PIH1D3, Pik3r1, Pikfyve, Pkhd1, Plaa, Plagl2, Plcl1, Plcxd3, Plekhf2, Plekhs1, Plp1, Plxna4,
Pmpcb, Pnpt1, POC1B-GALNT4, Poc5, Polh, Polr1f, Pomt2, Popdc1, Pou2f3, Pou4f2, Ppara, Ppargc1a, Pphln1, Ppm1a, Ppm1b, Ppm1l, Ppp1r12a, Ppp1r17, Ppp1r3c, Ppp1r9a, Ppp2r5e, Pptc7, Prdm2, Prdm5, Prepl,
Prickle2, Prkaa2, Prkab1, Prkag1, Prkar1a, Prkca, Prkce, Prlr, Prmt2, Prmt3, Pros1, Prpf39, Prpf40a, PRR34, Prrc1, Prrc2a, Prune2, Psd3, Pskh1, Psma2, Psma5, Psmd9, Pspc1, Ptar1, Ptbp3,
Pten, Ptger3, Ptgs1, Ptp4a2, Ptpdc1, Ptpn12, Ptpn13, Ptpn2, Ptpn3, Ptprk, Ptprn2, Ptprt, Ptprz1, Pum1, Pum2, Pwwp3b, Qrfpr, R3hdm4, Rab11b, Rab11fip2, Rab14, Rab2b, Rab33a, Rab3gap2, Rab6b,
Rab8a, Rab8b, Rad51b, Rad9b, Rai14, Rala, Ralb, Ranbp2, Rap1a, Rap1b, Rap2a, Rapgef6, Raph1, Rasal2, Rasgef1a, Rbak, Rbck1, Rbfox1, Rbfox2, Rbl1, Rbm24, Rbm41, Rbm46, Rbm47, Rbm8a,
Rbms1, Rbms2, Rbms3, Rbmxl1, Rbsn, Rchy1, Rcn2, Rdh11, Rdh12, Rdx, Repin1, Reps2, Rest, Rev3l, Rfc3, Rgsl1, Rhoq, Ric8b, Rimbp2, Rims4, Riox2, Rmnd5a, RNF103-CHMP3, Rnf138, Rnf14,
Rnf180, Rnf2, Rnf38, Rnmt, Robo2, Rock1, Rora, Rorb, Rpa1, Rpl35a, Rprd1a, Rps4x, Rps6ka3, Rps6ka6, Rpusd1, Rpusd4, Rreb1, Rrp15, Rrs1, Rs1, Rspo2, Rtkn2, Rtn4, Rundc1, Rwdd4a,
Rybp, S100pbp, Sacm1l, Samd12, Samd5, Samd8, Samtor, Sap30, Sar1b, Sash1, Saxo2, Saxo6, Sbds, Sbf2, Scaf11, Scai, Scarb2, Scml2, Scoc, Sdc1, Sdhc, Sdr39u1, Sec14l3, Sec23a, Sec24a,
Sec62, Sec63, Secisbp2, Sel1l, Selenoi, Sema3d, Sema3g, Sema5a, Senp1, Senp5, Senp6, Sla, Serinc3, Serp1, Serpina5, Sestd1, Sfmbt1, Sfrp1, Sfxn1, Sgcg, Sgip1, Sgpp1, Sh3bgrl, Sh3d19, Sh3pxd2a,
Sh3tc2, Shc1, She, Shroom2, Shroom3, SIAH1, Sipa1l3, Sirt5, Six1, Six4, Skp1, Slc12a2, Slc17a4, Slc18a2, Slc1a1, Slc1a2, Slc24a2, Slc25a53, Slc26a10, Slc26a7, SLC2A4RG, Slc30a4, Slc30a5, Slc30a6, Slc30a7,
Slc30a8, Slc31a1, Slc33a1, Slc35a4, Slc35b4, Slc35h1, Slc36a1, Slc38a1, Slc39a10, Slc39a11, Slc39a14, Slc41a2, Slc47a1, Slc4a7, Slc5a3, Slc5a8, Slc6a4, Slc7a11, Slc7a1, Slc7a2, Slco4c1, Slitrk4, Slitrk6, Smad4, Smad5, Smarcad1,
Smarcc1, Smg1, Smoc2, Snapc1, Snapc2, Sned1, Snrnp200, Snrnp70, Sntb1, Sntb2, Snx31, Snx5, Sobp, Socs4, Sohlh2, Xdh, Sorl1, Sost, Sowahd, Sox1, Sox6, Sox9, Sp1, Sp4, Sp7,
Sp8, Spag8, Spast, SPATA8, Spats2l, Spef2, Spin4, Spock2, Spon1, Sppl2b, Spred1, Sptbn1, Sptlc2, Spty2d1, Src, Srek1ip1, Srpk2, Srsf1, Srsf10, Srsf3, Srsf6, Sstr1, Ssx2ip, St13, St18,
St6gal1, St6galnac5, St7l, St8sia2, St8sia4, Stam, Stk24, Stk4, Ston1, Styx, Sub1, Sulf1, Sumo3, Supt7l, Suz12, Sv2b, Swsap1, Syk, Syncrip, Synj1, Synj2bp, Synpo, Synpr, Syt6, Tab2,
Taf1, Tafa2, Tafa4, Tamm41, Tardbp, Tbc1d5, Tbl1xr1, Tbrg1, Tbx18, TCEAL4, Tcf4, Tcf7l2, Tead1, Teddm1a, Tent5c, Tfdp1, Tfec, Tfrc, Tgfbr3, Thoc2, Thsd4, Tia1, Tifa, Timm8a1, Timp3,
Tiprl, Tjp1, Tjp2, Tktl2, Tlcd4, Tlcd5, Tle4, Tlk1, Tll2, Tm2d2, Tm7sf3, Tmem106b, Tmem117, Tmem123, Tmem132c, Tmem132d, TMEM155, Tmem167, Tmem170b, Tmem201, Tmem215, Tmem218, Tmem245, Tmem255a, Tmem33,
Tmem98, Tmf1, Tmod2, Tmprss11b, Tmtc1, Tnfrsf19, Tnk1, Tnks, Tnpo1, Top2b, Tor1aip2, Tox4, TP53BP2, Tpm4, Tppp, Trak2, Trdn, Trim33, Trim37, Trim71, Trim9, Trmt10a, Trmt9b, Trp53inp1, Trpa1,
Trps1, Tsc22d3, Tspan12, Tspan2, Tspyl4, Ttk, Ttc39b, Ttn, Tulp3, Txlnb, Txnrd1, Tyw2, Ubd, Ube2e3, Ube2g1, Ube2h, Ube2j1, Ube2k, Ube2n, Ube2q1, Ube2w, Ubiad1, Ubl3, Ubr1, Ubr5,
Uchl5, Uhmk1, Unc13c, Unc5c, Unc5d, Unc80, Upb1, Upf2, Uprt, Usf2, Usp1, Usp14, Usp15, Usp25, Usp31, Usp32, Usp44, Usp46, Usp47, USP6, Usp6nl, Usp9x, Ust, Utrn, Uty,
Vav3, Vcpip1, Vip, Vkorc1l1, Vopp1, Vps13a, Vps37a, Vps4b, Vps53, Vwa5b1, Vwc2l, Wac, Wbp2nl, Wdr20, Wdr44, Wdr48, Wdr5, Wdr82, Wipf1, Wipf2, Wiz, Wnk1, Wnk3, Wnt16, Wnt3,
Wwtr1, Xiap, Xrn1, Yap1, Yod1, Ythdf3, Yy1, Zbtb1, Zbtb11, Zbtb2, Zbtb21, Zbtb24, Zbtb4, Zbtb46, Zc3hav1, Zcchc12, Zcchc24, Zdhhc2, Zdhhc21, Zdhhc23, Zdhhc3, Zfand5, Zfhx3, Zfp106, Zfp14,
Zfp148, Zfp260, Zfp277, Zfp281, Zfp322a, Zfp329, Zfp365, Zfp367, Zfp37, Zfp407, Zfp445, Zfp451, Zfp473, Zfp518b, Zfp583, Zfp661, Zfp667, Zfp697, Zfp711, Zfp74, Zfp91, Zic1, Zkscan8, Zmym2, Zmynd12,
ZNF23, ZNF248, ZNF275, ZNF286A, ZNF286B, ZNF292, ZNF3, ZNF446, ZNF483, ZNF648, ZNF660, ZNF780B, Zscan29, Zxdb, Zyg11b
